Organism: Escherichia coli K-12
Source: Gene Ontology annotations
Aspect: molecular function
Evidence codes: IDA direct assay; IEA electronic annotation

Genes annotated directly (4):
- ycjG (L-Ala-D/L-Glu epimerase): enables, IDA PMID:11747447; IEA
- ygeA (amino acid racemase YgeA): enables, IEA
- aroM (protein AroM): enables, IEA
- murI (glutamate racemase): enables, IEA

Further genes annotated to more specific terms (4):
metC, dadX, alr, dapF

GO term: racemase and epimerase activity, acting on amino acids and derivatives
Catalysis of a reaction that alters the configuration of one or more chiral centers in an amino acid.
Identifier: GO:0016855
Parent terms: is a racemase and epimerase activity
Child terms with annotated genes: amino-acid racemase activity (6); L-Ala-D/L-Glu epimerase activity (1)
